Organism: Homo sapiens
Source: Harmonizome dataset CTD Gene-Chemical Interactions
Set type: chemical
Association: gene-chemical associations by manual literature curation
Measurement: association by literature curation

Genes (46):
- AIFM1 (apoptosis inducing factor mitochondria associated 1)
- AKT1 (AKT serine/threonine kinase 1)
- ANP32B (acidic nuclear phosphoprotein 32 family member B)
- ATM (ATM serine/threonine kinase)
- BAK1 (BCL2 antagonist/killer 1)
- BID (BH3 interacting domain death agonist)
- CASP2 (caspase 2)
- CASP3 (caspase 3)
- CASP7 (caspase 7)
- CASP8 (caspase 8)
- CASP9 (caspase 9)
- CCNA2 (cyclin A2)
- CCND1 (cyclin D1)
- CCNE1 (cyclin E1)
- CDC25B (cell division cycle 25B)
- CDKN1A (cyclin dependent kinase inhibitor 1A)
- CDKN1B (cyclin dependent kinase inhibitor 1B)
- CHEK1 (checkpoint kinase 1)
- CHEK2 (checkpoint kinase 2)
- CYCS (cytochrome c, somatic)
- DIABLO (diablo IAP-binding mitochondrial protein)
- H1-2 (H1.2 linker histone, cluster member)
- H2AX (H2A.X variant histone)
- H3-4 (H3.4 histone, cluster member)
- H4C16 (H4 histone 16)
- HIF1A (hypoxia inducible factor 1 subunit alpha)
- JUN (Jun proto-oncogene, AP-1 transcription factor subunit)
- MAP2K1 (mitogen-activated protein kinase kinase 1)
- MAP2K2 (mitogen-activated protein kinase kinase 2)
- MAPK1 (mitogen-activated protein kinase 1)
- MAPK3 (mitogen-activated protein kinase 3)
- MCL1 (MCL1 apoptosis regulator, BCL2 family member)
- MYC (MYC proto-oncogene, bHLH transcription factor)
- PARP1 (poly(ADP-ribose) polymerase 1)
- PPARG (peroxisome proliferator activated receptor gamma)
- RAD50 (RAD50 double strand break repair protein)
- SMC1A (structural maintenance of chromosomes 1A)
- SMC3 (structural maintenance of chromosomes 3)
- SOD2 (superoxide dismutase 2)
- TNFRSF10B (TNF receptor superfamily member 10b)
- TNFSF10 (TNF superfamily member 10)
- TP53 (tumor protein p53)
- TXNIP (thioredoxin interacting protein)
- XIAP (X-linked inhibitor of apoptosis)
- XRCC5 (X-ray repair cross complementing 5)
- XRCC6 (X-ray repair cross complementing 6)

Set: fludarabine
Link: http://ctdbase.org/detail.go?type=chem&acc=C024352
